PD045650
Homo sapiens, Probes & Drugs

Targets (4):
- PMP22 (peripheral myelin protein 22): biochemical pActivity 5.87
- GMNN (geminin DNA replication inhibitor): biochemical pActivity 6.05
- MTOR (mechanistic target of rapamycin kinase): cellular pActivity 5.88
- LMNA (lamin A/C): biochemical pActivity 6.58
